Organism: Saccharomyces cerevisiae S288C
Source: Saccharomyces Genome Database phenotype annotations

Genes whose perturbation gives this phenotype (169):
- DIA2: null, systematic mutation set, no growth on YPD plus 4 ug/ml CTBT PMID:20202201
- AVT4 (Avt4p): null, systematic mutation set, slow growth on YPD plus 4 ug/ml CTBT PMID:20202201
- MGA2: null, systematic mutation set, no growth on YPD plus 2 ug/ml CTBT PMID:20202201
- CCS1: null, systematic mutation set, no growth on YPD plus 2 ug/ml CTBT PMID:20202201
- YIM2: null, systematic mutation set, no growth on YPD plus 4 ug/ml CTBT PMID:20202201
- CTF18: null, systematic mutation set, no growth on YPD plus 4 ug/ml CTBT PMID:20202201
- ERG2: null, systematic mutation set, no growth on YPD plus 4 ug/ml CTBT PMID:20202201
- ILV1: null, systematic mutation set, slow growth on YPD plus 2 ug/ml CTBT and no growth at 4 ug/ml PMID:20202201
- ROX3: null, systematic mutation set, no growth on YPD plus 4 ug/ml CTBT PMID:20202201
- PGD1 (Pgd1p): null, systematic mutation set, slow growth on YPD plus 2 ug/ml CTBT and no growth at 4 ug/ml PMID:20202201
- PHO85: null, systematic mutation set, slow growth on YPD plus 2 ug/ml CTBT and no growth at 4 ug/ml PMID:20202201
- YMR031W-A: null, systematic mutation set, slow growth on YPD plus 2 ug/ml CTBT and no growth at 4 ug/ml PMID:20202201
- ASC1: null, systematic mutation set, slow growth on YPD plus 2 ug/ml CTBT and no growth at 4 ug/ml PMID:20202201
- DDE1: null, systematic mutation set, no growth on YPD plus 2 ug/ml CTBT PMID:20202201
- BUD25: null, systematic mutation set, slow growth on YPD plus 2 ug/ml CTBT and no growth at 4 ug/ml PMID:20202201
- SKN7: null, systematic mutation set, slow growth on YPD plus 4 ug/ml CTBT PMID:20202201
- RAI1: null, systematic mutation set, slow growth on YPD plus 2 ug/ml CTBT and no growth at 4 ug/ml PMID:20202201
- MRS1: null, systematic mutation set, slow growth on YPD plus 4 ug/ml CTBT PMID:20202201
- CYS3: null, systematic mutation set, no growth on YPD plus 2 ug/ml CTBT PMID:20202201
- YOR331C: null, systematic mutation set, slow growth on YPD plus 2 ug/ml CTBT and no growth at 4 ug/ml PMID:20202201
- ERG6: null, systematic mutation set, no growth on YPD plus 4 ug/ml CTBT PMID:20202201
- AFG3: null, systematic mutation set, no growth on YPD plus 4 ug/ml CTBT PMID:20202201
- ORM2: null, systematic mutation set, slow growth on YPD plus 2 ug/ml CTBT and no growth at 4 ug/ml PMID:20202201
- SGF73: null, systematic mutation set, slow growth on YPD plus 2 ug/ml or 4 ug/ml CTBT PMID:20202201
- OCT1: null, systematic mutation set, slow growth on YPD plus 2 ug/ml CTBT and no growth at 4 ug/ml PMID:20202201
- TAF14: null, systematic mutation set, no growth on YPD plus 2 ug/ml CTBT PMID:20202201
- NPT1: null, systematic mutation set, no growth on YPD plus 2 ug/ml CTBT PMID:20202201
- ADH1: null, systematic mutation set, no growth on YPD plus 2 ug/ml CTBT PMID:20202201
- REF2: null, systematic mutation set, slow growth on YPD plus 2 ug/ml CTBT and no growth at 4 ug/ml PMID:20202201
- ANP1: null, systematic mutation set, slow growth on YPD plus 2 ug/ml CTBT and no growth at 4 ug/ml PMID:20202201
- DAP1: null, systematic mutation set, no growth on YPD plus 2 ug/ml CTBT PMID:20202201
- VMS1: null, systematic mutation set, slow growth on YPD plus 2 ug/ml CTBT and no growth at 4 ug/ml PMID:20202201
- NCE101: null, systematic mutation set, no growth on YPD plus 2 ug/ml CTBT PMID:20202201
- TAT1: null, systematic mutation set, no growth on YPD plus 4 ug/ml CTBT PMID:20202201
- LCL3: null, systematic mutation set, slow growth on YPD plus 2 ug/ml or 4 ug/ml CTBT PMID:20202201
- VPS20: null, systematic mutation set, no growth on YPD plus 4 ug/ml CTBT PMID:20202201
- BIM1: null, systematic mutation set, slow growth on YPD plus 2 ug/ml or 4 ug/ml CTBT PMID:20202201
- RTF1: null, systematic mutation set, slow growth on YPD plus 2 ug/ml CTBT and no growth at 4 ug/ml PMID:20202201
- ATP12: null, systematic mutation set, no growth on YPD plus 2 ug/ml CTBT PMID:20202201
- OCH1: null, systematic mutation set, slow growth on YPD plus 2 ug/ml CTBT and no growth at 4 ug/ml PMID:20202201
- SNF1: null, systematic mutation set, slow growth on YPD plus 2 ug/ml CTBT and no growth at 4 ug/ml PMID:20202201
- VMA22: null, systematic mutation set, slow growth on YPD plus 2 ug/ml CTBT and no growth at 4 ug/ml PMID:20202201
- KRE28: null, systematic mutation set, slow growth on YPD plus 2 ug/ml CTBT and no growth at 4 ug/ml PMID:20202201
- FYV10: null, systematic mutation set, slow growth on YPD plus 4 ug/ml CTBT PMID:20202201
- RRN10: null, systematic mutation set, slow growth on YPD plus 2 ug/ml CTBT and no growth at 4 ug/ml PMID:20202201
- CIK1: null, systematic mutation set, slow growth on YPD plus 2 ug/ml CTBT and no growth at 4 ug/ml PMID:20202201
- NUP133: null, systematic mutation set, slow growth on YPD plus 2 ug/ml or 4 ug/ml CTBT PMID:20202201
- BUR2: null, systematic mutation set, slow growth on YPD plus 2 ug/ml CTBT and no growth at 4 ug/ml PMID:20202201
- TUF1: null, systematic mutation set, slow growth on YPD plus 2 ug/ml or 4 ug/ml CTBT PMID:20202201
- SWI3: null, systematic mutation set, slow growth on YPD plus 2 ug/ml CTBT and no growth at 4 ug/ml PMID:20202201
- ARP5: null, systematic mutation set, no growth on YPD plus 2 ug/ml CTBT PMID:20202201
- STP1: null, systematic mutation set, slow growth on YPD plus 2 ug/ml or 4 ug/ml CTBT PMID:20202201
- YNR065C: null, systematic mutation set, slow growth on YPD plus 2 ug/ml or 4 ug/ml CTBT PMID:20202201
- ATP18: null, systematic mutation set, slow growth on YPD plus 4 ug/ml CTBT PMID:20202201
- YAP1: null, systematic mutation set, no growth on YPD plus 4 ug/ml CTBT PMID:20202201
- CHO2: null, systematic mutation set, no growth on YPD plus 4 ug/ml CTBT PMID:20202201
- MDM32: null, systematic mutation set, no growth on YPD plus 2 ug/ml CTBT PMID:20202201
- BEM1: null, systematic mutation set, slow growth on YPD plus 2 ug/ml or 4 ug/ml CTBT PMID:20202201
- DIA4: null, systematic mutation set, slow growth on YPD plus 2 ug/ml CTBT and no growth at 4 ug/ml PMID:20202201
- PDC1: null, systematic mutation set, no growth on YPD plus 4 ug/ml CTBT PMID:20202201
- SRB5: null, systematic mutation set, slow growth on YPD plus 2 ug/ml CTBT and no growth at 4 ug/ml PMID:20202201
- MMS4: null, systematic mutation set, no growth on YPD plus 2 ug/ml CTBT PMID:20202201
- MTC5: null, systematic mutation set, slow growth on YPD plus 2 ug/ml CTBT and no growth at 4 ug/ml PMID:20202201
- PRE9: null, systematic mutation set, slow growth on YPD plus 2 ug/ml CTBT and no growth at 4 ug/ml PMID:20202201
- CTR1: null, systematic mutation set, no growth on YPD plus 2 ug/ml CTBT PMID:20202201
- ERG3: null, systematic mutation set, slow growth on YPD plus 2 ug/ml CTBT and no growth at 4 ug/ml PMID:20202201
- MMS1: null, systematic mutation set, slow growth on YPD plus 2 ug/ml CTBT and no growth at 4 ug/ml PMID:20202201
- OPI1: null, systematic mutation set, no growth on YPD plus 4 ug/ml CTBT PMID:20202201
- YDR008C: null, systematic mutation set, slow growth on YPD plus 2 ug/ml CTBT and no growth at 4 ug/ml PMID:20202201
- SWI4: null, systematic mutation set, no growth on YPD plus 4 ug/ml CTBT PMID:20202201
- YJL182C: null, systematic mutation set, no growth on YPD plus 2 ug/ml CTBT PMID:20202201
- MTG1: null, systematic mutation set, slow growth on YPD plus 2 ug/ml CTBT and no growth at 4 ug/ml PMID:20202201
- HOS2: null, systematic mutation set, no growth on YPD plus 4 ug/ml CTBT PMID:20202201
- BUB3: null, systematic mutation set, slow growth on YPD plus 2 ug/ml or 4 ug/ml CTBT PMID:20202201
- MRPL49: null, systematic mutation set, slow growth on YPD plus 4 ug/ml CTBT PMID:20202201
- VPS34: null, systematic mutation set, slow growth on YPD plus 2 ug/ml CTBT and no growth at 4 ug/ml PMID:20202201
- RPL42B: null, systematic mutation set, no growth on YPD plus 2 ug/ml CTBT PMID:20202201
- BCK1: null, systematic mutation set, no growth on YPD plus 4 ug/ml CTBT PMID:20202201
- GND1: null, systematic mutation set, no growth on YPD plus 2 ug/ml CTBT PMID:20202201
- SAM37: null, systematic mutation set, slow growth on YPD plus 2 ug/ml CTBT and no growth at 4 ug/ml PMID:20202201
- SPT20: null, systematic mutation set, no growth on YPD plus 2 ug/ml CTBT PMID:20202201
- SOD2: null, systematic mutation set, no growth on YPD plus 2 ug/ml CTBT PMID:20202201
- YBL100C: null, systematic mutation set, slow growth on YPD plus 2 ug/ml or 4 ug/ml CTBT PMID:20202201
- NAT3: null, systematic mutation set, no growth on YPD plus 2 ug/ml CTBT PMID:20202201
- YAP7: null, systematic mutation set, slow growth on YPD plus 2 ug/ml CTBT and no growth at 4 ug/ml PMID:20202201
- THO2: null, systematic mutation set, slow growth on YPD plus 4 ug/ml CTBT PMID:20202201
- SPT4: null, systematic mutation set, slow growth on YPD plus 2 ug/ml CTBT and no growth at 4 ug/ml PMID:20202201
- NAT1: null, systematic mutation set, slow growth on YPD plus 2 ug/ml CTBT and no growth at 4 ug/ml PMID:20202201
- YGL024W: null, systematic mutation set, slow growth on YPD plus 2 ug/ml CTBT and no growth at 4 ug/ml PMID:20202201
- CDC73: null, systematic mutation set, slow growth on YPD plus 2 ug/ml CTBT and no growth at 4 ug/ml PMID:20202201
- RML2: null, systematic mutation set, slow growth on YPD plus 2 ug/ml CTBT and no growth at 4 ug/ml PMID:20202201
- MGM1 (dynamin-related GTPase MGM1): null, systematic mutation set, slow growth on YPD plus 2 ug/ml CTBT and no growth at 4 ug/ml PMID:20202201
- RPL1B: null, systematic mutation set, slow growth on YPD plus 2 ug/ml CTBT and no growth at 4 ug/ml PMID:20202201
- SNF2: null, systematic mutation set, slow growth on YPD plus 2 ug/ml CTBT and no growth at 4 ug/ml PMID:20202201
- AKR1: null, systematic mutation set, slow growth on YPD plus 2 ug/ml CTBT and no growth at 4 ug/ml PMID:20202201
- HPR1: null, systematic mutation set, slow growth on YPD plus 2 ug/ml CTBT and no growth at 4 ug/ml PMID:20202201
- MRX14: null, systematic mutation set, slow growth on YPD plus 4 ug/ml CTBT PMID:20202201
- MED2: null, systematic mutation set, no growth on YPD plus 2 ug/ml CTBT PMID:20202201
- BUD27: null, systematic mutation set, slow growth on YPD plus 4 ug/ml CTBT PMID:20202201
- IMP1: null, systematic mutation set, slow growth on YPD plus 4 ug/ml CTBT PMID:20202201
- MAP1: null, systematic mutation set, no growth on YPD plus 2 ug/ml CTBT PMID:20202201
- ISA1: null, systematic mutation set, no growth on YPD plus 2 ug/ml CTBT PMID:20202201
- PRO2: null, systematic mutation set, no growth on YPD plus 4 ug/ml CTBT PMID:20202201
- ATP1: null, systematic mutation set, slow growth on YPD plus 2 ug/ml or 4 ug/ml CTBT PMID:20202201
- PHB1: null, systematic mutation set, slow growth on YPD plus 2 ug/ml CTBT and no growth at 4 ug/ml PMID:20202201
- MRE11: null, systematic mutation set, no growth on YPD plus 2 ug/ml CTBT PMID:20202201
- TRP3: null, systematic mutation set, no growth on YPD plus 4 ug/ml CTBT PMID:20202201
- RPL2A: null, systematic mutation set, slow growth on YPD plus 4 ug/ml CTBT PMID:20202201
- VMA21: null, systematic mutation set, slow growth on YPD plus 4 ug/ml CTBT PMID:20202201
- VMA11: null, systematic mutation set, slow growth on YPD plus 2 ug/ml CTBT and no growth at 4 ug/ml PMID:20202201
- ERG24 (delta(14)-sterol reductase): null, systematic mutation set, slow growth on YPD plus 2 ug/ml CTBT and no growth at 4 ug/ml PMID:20202201
- YJL175W: null, systematic mutation set, slow growth on YPD plus 2 ug/ml CTBT and no growth at 4 ug/ml PMID:20202201
- GET2: null, systematic mutation set, slow growth on YPD plus 2 ug/ml or 4 ug/ml CTBT PMID:20202201
- RSM19: null, systematic mutation set, slow growth on YPD plus 2 ug/ml CTBT and no growth at 4 ug/ml PMID:20202201
- YDR114C: null, systematic mutation set, slow growth on YPD plus 4 ug/ml CTBT PMID:20202201
- YCL007C: null, systematic mutation set, slow growth on YPD plus 2 ug/ml CTBT and no growth at 4 ug/ml PMID:20202201
- RAD18 (E3 ubiquitin-protein ligase RAD18): null, systematic mutation set, slow growth on YPD plus 2 ug/ml CTBT and no growth at 4 ug/ml PMID:20202201
- VPS15: null, systematic mutation set, slow growth on YPD plus 2 ug/ml CTBT and no growth at 4 ug/ml PMID:20202201
- CIT1: null, systematic mutation set, slow growth on YPD plus 2 ug/ml CTBT and no growth at 4 ug/ml PMID:20202201
- ARD1: null, systematic mutation set, slow growth on YPD plus 2 ug/ml CTBT and no growth at 4 ug/ml PMID:20202201
- GEP4: null, systematic mutation set, slow growth on YPD plus 2 ug/ml CTBT and no growth at 4 ug/ml PMID:20202201
- RNR4: null, systematic mutation set, no growth on YPD plus 4 ug/ml CTBT PMID:20202201
- RSC1: null, systematic mutation set, slow growth on YPD plus 2 ug/ml or 4 ug/ml CTBT PMID:20202201
- XRS2: null, systematic mutation set, slow growth on YPD plus 2 ug/ml CTBT and no growth at 4 ug/ml PMID:20202201
- YAF9 (YEATS domain-containing protein YAF9): null, systematic mutation set, slow growth on YPD plus 2 ug/ml CTBT and no growth at 4 ug/ml PMID:20202201
- RAD54: null, systematic mutation set, slow growth on YPD plus 2 ug/ml CTBT and no growth at 4 ug/ml PMID:20202201
- ATP11: null, systematic mutation set, no growth on YPD plus 2 ug/ml CTBT PMID:20202201
- MET18: null, systematic mutation set, slow growth on YPD plus 2 ug/ml CTBT and no growth at 4 ug/ml PMID:20202201
- TRP2: null, systematic mutation set, no growth on YPD plus 2 ug/ml CTBT PMID:20202201
- RME1: null, systematic mutation set, slow growth on YPD plus 4 ug/ml CTBT PMID:20202201
- CSM1: null, systematic mutation set, slow growth on YPD plus 2 ug/ml CTBT and no growth at 4 ug/ml PMID:20202201
- ISA2: null, systematic mutation set, slow growth on YPD plus 2 ug/ml CTBT and no growth at 4 ug/ml PMID:20202201
- RCY1: null, systematic mutation set, no growth on YPD plus 2 ug/ml CTBT PMID:20202201
- RGI1: null, systematic mutation set, slow growth on YPD plus 2 ug/ml or 4 ug/ml CTBT PMID:20202201
- MRPS35: null, systematic mutation set, slow growth on YPD plus 2 ug/ml CTBT and no growth at 4 ug/ml PMID:20202201
- RAD6: null, systematic mutation set, slow growth on YPD plus 2 ug/ml CTBT and no growth at 4 ug/ml PMID:20202201
- RTT109: null, systematic mutation set, slow growth on YPD plus 2 ug/ml CTBT and no growth at 4 ug/ml PMID:20202201
- MDM38: null, systematic mutation set, slow growth on YPD plus 2 ug/ml CTBT and no growth at 4 ug/ml PMID:20202201
- NBP2: null, systematic mutation set, slow growth on YPD plus 4 ug/ml CTBT PMID:20202201
- YGR064W: null, systematic mutation set, slow growth on YPD plus 2 ug/ml CTBT and no growth at 4 ug/ml PMID:20202201
- RAD51 (recombinase RAD51): null, systematic mutation set, no growth on YPD plus 2 ug/ml CTBT PMID:20202201
- VMA4: null, systematic mutation set, slow growth on YPD plus 2 ug/ml CTBT and no growth at 4 ug/ml PMID:20202201
- YJL120W: null, systematic mutation set, no growth on YPD plus 4 ug/ml CTBT PMID:20202201
- NRP1: null, systematic mutation set, slow growth on YPD plus 2 ug/ml CTBT and no growth at 4 ug/ml PMID:20202201
- CYT1: null, systematic mutation set, slow growth on YPD plus 2 ug/ml CTBT and no growth at 4 ug/ml PMID:20202201
- PCP1: null, systematic mutation set, slow growth on YPD plus 2 ug/ml CTBT and no growth at 4 ug/ml PMID:20202201
- ARG82: null, systematic mutation set, slow growth on YPD plus 4 ug/ml CTBT PMID:20202201
- MIP1: null, systematic mutation set, slow growth on YPD plus 2 ug/ml CTBT and no growth at 4 ug/ml PMID:20202201
- RAD57: null, systematic mutation set, slow growth on YPD plus 2 ug/ml CTBT and no growth at 4 ug/ml PMID:20202201
- KCS1: null, systematic mutation set, no growth on YPD plus 4 ug/ml CTBT PMID:20202201
- CHO1: null, systematic mutation set, no growth on YPD plus 2 ug/ml CTBT PMID:20202201
- HHY1: null, systematic mutation set, slow growth on YPD plus 2 ug/ml or 4 ug/ml CTBT PMID:20202201
- UME6: null, systematic mutation set, slow growth on YPD plus 2 ug/ml CTBT and no growth at 4 ug/ml PMID:20202201
- TRP5: null, systematic mutation set, slow growth on YPD plus 2 ug/ml CTBT and no growth at 4 ug/ml PMID:20202201
- YJR018W: null, systematic mutation set, no growth on YPD plus 4 ug/ml CTBT PMID:20202201
- MSY1: null, systematic mutation set, no growth on YPD plus 2 ug/ml CTBT PMID:20202201
- IES6: null, systematic mutation set, slow growth on YPD plus 2 ug/ml CTBT and no growth at 4 ug/ml PMID:20202201
- CTK1: null, systematic mutation set, slow growth on YPD plus 2 ug/ml CTBT and no growth at 4 ug/ml PMID:20202201
- SOD1 (superoxide dismutase SOD1): null, systematic mutation set, no growth on YPD plus 2 ug/ml CTBT PMID:20202201
- HTZ1 (histone H2AZ): null, systematic mutation set, slow growth on YPD plus 2 ug/ml CTBT and no growth at 4 ug/ml PMID:20202201
- RAD50: null, systematic mutation set, no growth on YPD plus 4 ug/ml CTBT PMID:20202201
- YER087C-A: null, systematic mutation set, slow growth on YPD plus 4 ug/ml CTBT PMID:20202201
- RRG7: null, systematic mutation set, slow growth on YPD plus 4 ug/ml CTBT PMID:20202201
- REG1 (protein phosphatase regulator REG1): null, systematic mutation set, no growth on YPD plus 2 ug/ml CTBT PMID:20202201
- RPE1: null, systematic mutation set, no growth on YPD plus 4 ug/ml CTBT PMID:20202201
- CDC50: null, systematic mutation set, slow growth on YPD plus 2 ug/ml CTBT and no growth at 4 ug/ml PMID:20202201
- RTC1: null, systematic mutation set, slow growth on YPD plus 2 ug/ml or 4 ug/ml CTBT PMID:20202201
- MUP1: null, systematic mutation set, no growth on YPD plus 2 ug/ml CTBT PMID:20202201
- VMA1: null, systematic mutation set, slow growth on YPD plus 2 ug/ml CTBT and no growth at 4 ug/ml PMID:20202201

Phenotype: resistance to chemicals: decreased (CTBT)
Parent terms: is a resistance to chemicals: decreased
